Organism: Rattus norvegicus
Source: Alliance of Genome Resources disease annotations
Evidence codes: IEA electronic annotation

Associated genes (1):
- Pla2g5 (phospholipase A2, group V): implicated via orthology, IEA based on PLA2G5 (Hsa)

Disease: familial benign fleck retina
A retinal disease characterized by a striking pattern of diffuse, yellow-white, fleck-like lesions extending to the far periphery of the retina but with no apparent visual or electrophysiologic deficits that has material basis in homozygous or compound heterozygous mutation in the PLA2G5 gene on chromosome 1p36.13.
Identifier: DOID:0111677
Synonyms: FAMILIAL BENIGN FLECKED RETINA; FRFB; PLA2G5-RELATED DISORDERS
Parent terms: is a autosomal recessive disease; is a retinal disease; is a Hereditary Eye Diseases
